Organism: Schizosaccharomyces pombe
Source: PomBase single-locus phenotype annotations

Genes whose perturbation gives this phenotype (2):
- ntp1 (alpha,alpha-trehalase Ntp1): ntp1-S51A (amino_acid_mutation, Not assayed or wild type, Enzyme assay data) PMID:15965643; ntp1-S71A (amino_acid_mutation, Not assayed or wild type, Enzyme assay data) PMID:15965643; ntp1-S6A (amino_acid_mutation, Not assayed or wild type, Enzyme assay data) PMID:15965643; 2 more
- tps1 (alpha,alpha-trehalose-phosphate synthase (UDP-forming)): tps1delta (deletion, Enzyme assay data) PMID:9729425

Phenotype: alpha,alpha-trehalase activity increase abolished during cellular response to heat
A molecular function phenotype in which the observed rate of alpha,alpha-trehalase activity does not increase as a result of a heat stimulus.
Identifier: FYPO:0001482
Synonyms: absent increase in trehalase activity in response to high temperature; neutral trehalase activity increase abolished during cellular response to heat
Parent terms: is a abnormal cellular response to heat; is a abnormal alpha,alpha-trehalase activity
